GO term: vesicle membrane
Species: Xenopus laevis
Database: Gene Ontology annotations
Description: The lipid bilayer surrounding any membrane-bounded vesicle in the cell.
Identifier: GO:0012506
Parent terms: is a organelle membrane; part of vesicle
Child terms with annotated genes: cytoplasmic vesicle membrane (641)
Aspect: cellular component
Further genes annotated only to more specific terms: 640
Evidence codes: IEA electronic annotation

Genes annotated directly (1):
- atp13a2.L (ATPase cation transporting 13A2 L homeolog): located in, IEA
